Set: regulation of mapk cascade
Species: Homo sapiens
Database: Harmonizome dataset GO Biological Process Annotations 2015
Description: Any process that modulates the frequency, rate or extent of signal transduction mediated by the MAP kinase (MAPK) cascade. (Gene Ontology, GO_0043408)
Link: http://amigo.geneontology.org/amigo/term/GO:0043408
Set type: biological process

Genes (587):
MAPK8IP2, LTBR, ADORA1, EPHA4, PER1, GBA1, EZH2, FGF18, MAP3K12, LIF, KL, SOD1, BMP6, ERP29, F2R, WNK2, INHBC, TBX1, MAP3K2, VRK3, GPR37, TGFA, EDN3, PDGFRA, DAB2,
FLCN, FZD7, TRIB2, MAP3K20, LEMD2, TNIK, ANGPT1, ADRB3, IGFBP4, RNF149, RAF1, DUSP5, DUSP26, RGS14, ACKR3, SPRY2, CD24, DBNL, P2RY1, UNC5CL, MIF, TLR6, ABL2, RAP2A, TSC2,
AGT, CD40, HYAL2, FGFR3, LPAR1, FGF16, GREM1, TGFB2, CDK1, EREG, NEK1, AXIN1, PRKN, PKN1, CSK, SORBS3, MID1, APOE, MAPK14, ADCYAP1, TNIP1, PROK2, CCN2, NDRG2, NPNT,
NHERF1, PDCD10, XDH, BMP2, CD81, FGF19, DIXDC1, GPR183, CRK, THBS1, GCNT2, FBXW7, MYOC, RAP1A, SPAG9, OPRM1, CD27, MAP3K3, CARD9, PRDX1, HRH4, APC, KLF4, GRB2, NOD2,
S100A12, IRAK2, WNT7A, ADRA1B, KSR1, PTPRJ, KDR, AMBP, MOS, MAGI3, CAMK2D, GRM4, PIK3R6, PRKCA, ID1, GDF11, EDA2R, MAGED1, LAX1, PRKAA1, HRAS, CXCR4, CDK10, PRKD2, TLR9,
STK40, CAV1, GPR37L1, INHA, WNT5A, PDCD4, NPFFR2, HTR2B, FGF1, KLB, FCER1A, FGG, PLA2G2A, PYCARD, NOD1, TRAF6, GSK3B, ABL1, BMP3, ITGB1, HIPK3, CDK12, MAP4K2, GADD45G, FFAR4,
GDF9, PROK1, DUSP15, TAB3, KIDINS220, CCL19, IQGAP3, IGF1R, RRAS, CDON, SPRY1, TNXB, FPR1, INS, TRAF4, DUSP14, PDE5A, INHBE, TRIB1, ERBB4, BMP5, ELANE, PXN, TNFSF11, FRS2,
GRM5, AIDA, DUSP7, TRIB3, IL26, DIRAS1, SNF8, SHC1, BMP7, NGF, ADRA2B, GADD45B, PLCE1, RYK, HDAC3, DUSP3, STK25, HIPK2, MUL1, YWHAB, GAS6, TAB2, REN, PLA2G1B, TBC1D10C,
AKT1, PTPRR, MAPK8IP1, SSTR4, CAVIN3, RPS6KA6, FGF10, P2RX7, TAB1, GRIK2, MAP3K6, TSG101, IL11, ULK4, KISS1R, FGB, EPGN, PDGFB, INHBA, PIK3CG, GDF10, CYSLTR2, GHR, SERPINF2, ZMYND11,
SEMA4C, FGF21, BRAF, C1QL4, NTRK1, PIK3R5, MINK1, CHI3L1, AVPI1, DNAJC27, INPP5K, CCR7, CCNQ, MAP3K8, BIRC7, MAP3K15, PTPN2, MAP3K13, DAG1, GDF6, CD74, FGF4, DUSP6, ERBB2, MAP4K4,
DAXX, ARL6IP5, MAPK8IP3, GDF7, FKTN, CTNNB1, TGFB3, FGFR2, KRAS, ANKRD6, NOX1, MAP2K3, RGS4, ALOX15, TGFBR1, VEGFA, PRKCD, MAP3K10, LAMTOR1, SORL1, PLCG1, TRAF7, MUC20, ARRB2, ADRA2C,
MARVELD3, TENM1, ADRA2A, UBA52, MBIP, FZD5, MAPKAPK5, ZNF622, ADORA2B, PBK, ROS1, MAP3K9, DIRAS2, DVL2, LEP, SFRP5, VRK2, F2RL1, SH3RF1, NRP1, MISO1, S100A7, UBB, CAV2, SFRP1,
MDFIC, PDGFA, NTRK2, DUSP18, DUSP8, ERCC6, TNFRSF11A, GDF3, PTPN11, MAPK10, FZD10, PDGFRB, C5AR1, ZNF675, TIMP2, EDN1, HTR2C, MYDGF, FGFR4, C1QTNF1, PDE6G, SYK, FOXM1, CCL21, PAK3,
EGFR, FGF2, GPS2, GDF1, RARA, EPHA7, NUP62, EPHA8, SFRP2, C5AR2, C5, PIN1, PLA2G5, MAP2K7, ZEB2, MAPK11, PELI2, DUSP16, BMP8B, MAP3K4, RNF41, GCG, GADD45A, ASH1L, TLR3,
TLR4, EIF2AK2, IL1B, MAPKAPK2, TIRAP, WNT7B, DNAJA1, DVL3, CSF1R, CARTPT, MAP3K7, JAK2, GH1, PSAP, DUSP22, S1PR2, MAPK3, MST1R, GAB1, RAP1B, ADRB2, CCL3, PKHD1, CAV3, GPS1,
RASGRP1, SOX2, DACT1, GAREM1, TNF, ADAM9, PTK2B, STK3, HGF, MAP4K5, NODAL, MAPK9, BMP4, ICAM1, DUSP1, SRC, LMO3, MAPK1, FZD8, NF1, FGFR1, NBR1, PRKCZ, NDRG4, KIT,
CCN1, ADIPOQ, HGS, MADD, GNAI2, DCC, EPHA2, RAPGEF2, TAOK2, CSPG4, MET, ABCA7, MECOM, MDFI, SYNGAP1, ILK, MAP3K11, PAFAH1B1, NTRK3, UBC, DUSP10, IGBP1, NRAS, CDC42, MAP3K14,
IL6, EDNRA, TGFB1, SASH1, WWC1, SPRED3, LEFTY2, PINK1, PPP2CA, IRAK1, PPEF2, HMGCR, PAQR3, SEMA7A, SMPD1, CD44, FZD4, EPHB1, APIP, STK38, RIPK2, MAP4K1, BMP8A, SPRED1, TPD52L1,
PTPN6, PRKCE, FGF9, DUSP2, GDF15, GHRL, BMPER, MAP3K21, PLCB1, PPP2R1A, IRAK3, SPRY4, TRAF2, WNT16, RANBP9, ADAM8, MEF2C, EFNA1, FGF20, DRD2, CRKL, FLT1, C1QTNF2, GNG3, MAP3K5,
SCIMP, GSTP1, ITGB1BP1, LYN, COPS5, GPR55, IGFBP3, PAK1, SBK2, MAP2K2, TAOK1, PDE6H, FLT4, FOXO1, NOX4, PSEN1, IKBKG, CDH2, DUSP19, MAP2K1, ARRB1, VANGL2, KITLG, BMP15, RAPGEF1,
CD300A, GDF2, OSM, SAA1, NF2, TREM2, LAMTOR2, DRD4, MEN1, RIPK1, GDF5, ANKRD26, SERPINB3, LRRK2, TEK, MAPKAPK3, NLRP6, SPRED2, FLT3, CD36, DSTYK, BANK1, INHBB, LPAR3, MSTN,
TRIM5, STYX, IL1A, GRM1, HACD3, DUSP21, ALK, NENF, SHC2, MYC, NEK10, MAP2K4, MAP2K5, ADRA1A, GPER1, DUSP9, PSMD10, ATP6AP2, FGA, NTF3, MAP3K19, LEFTY1, THPO, PTPN1, LPAR2,
RGS2, PIK3CB, NLRP12, ATP6AP1, INSR, CIB1, HTR2A, AJUBA, FGF23, CBLC, RPS27A, CCR1, TP73, MAP2K6, DAB2IP, NRK, TAOK3, SDCBP, ITCH, DUSP4, CRIPTO, IGF1, EGF, UCHL1, MT3,
CNKSR3, BMP10, ARHGAP8, ITGA1, TFF2, IL1RN, GLIPR2, RGS3, ALOX12B, IGF2, MAP3K1, NCOR1
